GO term: cellular response to arachidonate
Species: Sus scrofa
Database: Gene Ontology annotations
Description: Any process that results in a change in state or activity of a cell (in terms of movement, secretion, enzyme production, gene expression, etc.) as a result of an arachidonic acid stimulus.
Identifier: GO:1904551
Synonyms: cellular response to arachidonic acid
Parent terms: is a cellular response to fatty acid; is a response to arachidonate
Aspect: biological process
Evidence codes: IEA electronic annotation

Genes annotated directly (2):
- KCNK10 (potassium two pore domain channel subfamily K member 10): involved in, IEA
- KCNK4 (potassium two pore domain channel subfamily K member 4): involved in, IEA
